Organism: Caenorhabditis elegans
Source: WormEnrichr library Coexpression Predicted GO Cellular Component 2018
Set type: genes predicted for the term from their co-expression with genes already linked to it

Genes (72):
rme-8, alp-1, rpl-6, men-1, dapk-1, copd-1, chc-1, mans-2, ego-2, cct-6, gmps-1, blmp-1, tufm-1, maph-1.1, K04C2.2, rig-6, gbf-1, bar-1, epg-3, acly-1, gldc-1, pgm-2, gcy-12, sec-16A.1, pad-1,
bckd-1B, unc-16, atn-1, cra-1, sel-2, copb-2, atad-3, mca-3, fars-1, srf-3, elo-3, agef-1, nuo-5, F46B6.6, mrpl-45, unc-116, hxk-2, hpo-29, rfgp-2, mars-1, mrps-15, tat-5, larp-1, tpi-1, gcn-1,
copb-1, copg-1, tsn-1, ile-1, R06F6.8, smp-2, fce-1, aco-2, ogdh-1, set-27, srpa-72, ddl-3, Y54E2A.4, Y37E3.17, vab-19, coq-8, hsp-60, spg-7, mua-3, copa-1, ptc-3, klp-4

Gene list: Golgi stack (GO:0005795)
